Echovirus E11 1A(VP4)
Homo sapiens, Enrichr library Virus-Host PPI P-HIPSTer 2020

Set type: human proteins that interact, or are predicted to interact, with a virus or viral protein
Resource: http://phipster.org/

Genes (14):
- ATM (ATM serine/threonine kinase)
- CD55 (CD55 molecule (Cromer blood group))
- CMAS (cytidine monophosphate N-acetylneuraminic acid synthetase)
- CXADR (CXADR cell adhesion molecule)
- GRB2 (growth factor receptor bound protein 2)
- NMT1 (N-myristoyltransferase 1)
- RAD23B (RAD23 nucleotide excision repair protein B)
- SQSTM1 (sequestosome 1)
- SRC (SRC proto-oncogene, non-receptor tyrosine kinase)
- STAT1 (signal transducer and activator of transcription 1)
- STAT3 (signal transducer and activator of transcription 3)
- UBC (ubiquitin C)
- UBD (ubiquitin like modifier D)
- VCAM1 (vascular cell adhesion molecule 1)
